Organism: Mus musculus
Source: miEAA, miRWalk GO mature

microRNAs (43):
mmu-let-7b-5p, mmu-miR-103-3p, mmu-miR-122-5p, mmu-miR-124-3p, mmu-miR-125b-5p, mmu-mir-132, mmu-miR-132-3p, mmu-miR-136-5p, mmu-miR-149-5p, mmu-miR-15a-5p, mmu-miR-15b-5p, mmu-miR-16-5p, mmu-miR-17-5p, mmu-miR-181a-5p, mmu-miR-181b-5p, mmu-miR-18a-5p, mmu-miR-190a-5p, mmu-miR-195a-5p, mmu-miR-199a-5p, mmu-miR-19b-3p, mmu-miR-1a-3p, mmu-miR-200a-3p, mmu-miR-223-3p, mmu-miR-23b-3p, mmu-miR-24-3p,
mmu-miR-26a-5p, mmu-miR-27b-3p, mmu-miR-297a-5p, mmu-miR-301b-3p, mmu-miR-30e-5p, mmu-miR-322-5p, mmu-miR-324-3p, mmu-miR-340-5p, mmu-miR-34b-5p, mmu-miR-362-5p, mmu-miR-425-5p, mmu-miR-451a, mmu-miR-511-3p, mmu-miR-541-5p, mmu-miR-758-3p, mmu-miR-7b-5p, mmu-miR-9-5p, mmu-miR-96-5p

microRNA set: GO0005813 centrosome
